P02723 Adenine and hypoxanthine salvage pathway
Homo sapiens, miEAA, miRWalk Pathways mature

microRNAs (17):
- hsa-miR-10a-5p
- hsa-let-7b-5p
- hsa-miR-133a-3p
- hsa-miR-1-3p
- hsa-miR-30c-5p
- hsa-miR-16-5p
- hsa-miR-186-5p
- hsa-miR-193b-3p
- hsa-miR-124-3p
- hsa-miR-1296-5p
- hsa-miR-196a-5p
- hsa-miR-324-3p
- hsa-miR-484
- hsa-miR-26b-5p
- hsa-miR-15b-5p
- hsa-miR-98-5p
- hsa-miR-34a-5p
